hair cell differentiation
Homo sapiens, miEAA, miRPathDB GO Biological process mature

microRNAs (2):
hsa-miR-214-3p, hsa-miR-296-3p
